Organism: Mus musculus
Source: DoRothEA, low-confidence levels D and E
Confidence scale: A (highest, curated) to E (lowest, predicted from motifs or co-expression)

Confidence E, positive mode of regulation (462):
Sepsecs, Brwd1, Ctdspl2, Trim2, Brox, Nf1, AI597479, Tlk1, Nhlrc2, Etfdh, Zfp78, Rad1, Mapk8, Fam199x, Epb41l5, Arid1b, Herc3, Vps13c, Zdhhc17, Tapt1, Otud4, Smad5, Cep295, Zscan29, Mkrn1,
Pkn2, Nbr1, Cnnm3, Calcoco1, Map4k5, Kdm5a, Mosmo, Zfp655, Ints8, Capn7, Cdk13, Crebbp, Aldoa, Bltp3a, Arid2, Sp1, Phlda2, Auh, Togaram1, Topbp1, Jmy, Rc3h1, Fam8a1, Kctd18, Tab2,
Wdr48, Usf3, Dcaf6, Ppm1l, Edf1, Actb, Pura, Pum1, Zc3h8, Zbtb37, Fam149b, Tmem161b, Phf8, Arhgap5, Hmg20a, Rpain, Rpap2, Cggbp1, Zfp318, Cep120, Crebzf, Zfp704, Ankrd28, Atf7ip, Mtmr10,
Swt1, Xpo7, Zmym4, Dpp8, Dcaf10, Prkd3, Wdr19, Ep300, Phip, Fbxo25, Chd2, Tsc1, Med23, Zfyve1, Lsm14a, Rhobtb1, Krit1, Rnf38, Rictor, Cep57, Mysm1, Ulk2, Tbc1d15, Xrn1, Tcp11l2,
Usp33, Thumpd1, Aldoart1, Phc3, Rbm41, Heca, Zfp326, Ago3, Bbx, Ubn2, Pan3, Yipf4, Elk4, Prpf4b, Frs2, Bivm, Mib1, Papola, Trim33, Rif1, Paxip1, Sertad2, Ankrd49, Atm, Rb1cc1,
Zbtb1, Epc2, Zc3h11a, Zdhhc20, Carf, Ireb2, Dicer1, Rps6ka5, Mis18bp1, Ppm1a, Scai, Tfdp2, Fhip2a, Arid4a, Zfp395, Marchf6, Npepps, Zfp638, Haus3, Top2b, Zfp507, Tnrc6b, Akap9, Fbxo3, Fbxl3,
B230219D22Rik, Map3k5, Sf3b1, Kat2b, Zfp354c, Cnot6l, Rc3h2, Strn, Mcph1, Wwc2, Erbin, Pycr3, Zbtb41, Sirt1, Dennd11, Usp46, Morc3, Klhl28, Zfp24, Tlcd4, Sltm, Fcho2, Cep85l, Ptpn4, Dcp2,
Gulp1, Pcmtd1, Papolg, Tasor, Ppp4r3b, Chmp6, Ktn1, Dst, Usp24, Ino80d, Hbp1, Fam76b, Tmem245, Ptar1, Usp25, Gxylt1, Ttc17, Wdr11, Hectd1, Nr1d2, Nfxl1, Sos1, Gpbp1l1, Zcchc14, Elf2,
Cdk14, Cert1, Mxi1, Cep350, Kiz, Zfp791, Ubxn4, Cd46, Satb1, Slc35d1, Bod1l, Creb1, Chd9, Avl9, Fbxo11, Dstyk, Atp6v1c1, Setdb2, Psip1, Fbxl4, Tbc1d4, Snx30, Gpatch2l, Atosa, Rfc1,
Ankra2, Arfgef1, Brd8dc, Mboat2, Zfp30, Kdm1a, Atg12, Smarcc2, Zfp148, Acvr2b, Ccni, Pum2, Eps15, Smg1, Itsn2, Lyrm7, Trim23, Glcci1, Wac, Nipbl, Tes3-ps, Zfp383, Samd8, Prdm2, Dgke,
Trp53inp1, Aldoart2, Epc1, Rtl8a, Epg5, Zc3h12c, Ankib1, Fam135a, Ncoa2, Ap4e1, Scaf11, Nek9, Snrnp48, Sbno1, Vcpip1, Ube2b, Sos2, Cilk1, Zranb1, Sp4, Hsdl1, Nub1, Rtl8c, Lrrc37a, Zfp292,
Adnp, Msl2, Casd1, Trpm7, Rfx7, Plekhm3, Cope, Ago4, Caps2, Orc2, Suds3, E130308A19Rik, Bptf, Klhdc2, Fam161a, Pnisr, Yy1, Fam117b, Tmem106b, Atg2b, Smad4, Btbd8, Helz, Txndc16, Brd10,
Impg1, Lgr4, Ttc21b, Zfp644, Pik3ca, Cnot7, Nsd3, Exd2, Rrm2b, Ubr2, Tmed8, Itch, Jmjd1c, Fxr1, Rbak, Chd6, Abraxas1, Tnks, Arhgdia, Fmr1, Rps6kb1, Ypel2, Atp7a, Wwp1, Oxr1,
Stag2, Cyld, Arhgap21, Dpy19l4, Dclre1c, Kdm3b, Cdc42bpa, Cipc, Ccndbp1, Zc3h6, Dcun1d1, Bcl2l11, Fbxo33, Pfn1, Micos13, Vps54, Rnf217, Pvrig, Pdpk1, Mier3, Cept1, Elp2, N4bp2l2, Klhl24, Cdkn1b,
Pikfyve, Bclaf1, Pcmtd2, Mindy2, Ccdc93, Ro60, Tbl1xr1, Baz2b, Dnajc16, Atf2, Atrx, Wdr26, Usp48, Gabpa, Zfp654, Map3k7, Rbm33, Vasp, Ero1b, Ercc6, Ice2, Mbtd1, Usp28, Ttbk2, Crebrf,
Angel2, Tial1, Pias1, Mphosph8, Zc3h14, Paxbp1, Brd3, Dnajb14, Cfl1, Crbn, Phf20l1, Atxn3, Lcorl, Lemd3, Hycc2, Phf10, Cnot2, Rasa1, Marf1, Tlk2, Alg10, Smad2, Cep44, Zfp451, Braf,
Rbl2, Rmnd5a, Ikzf2, Usp45, Tut4, Clk4, Phf3, Setdb1, Ccdc186, Mrpl12, Snx13, Kansl1l, Map3k2, Foxn3, Rsbn1, Med13, Washc4, Med28, Fbxl20, Wdfy3, Tent2, Rad21, Bltp1, Mat2b, Rfx3,
Zfp322a, Setd2, Cflar, Sav1, Pcm1, Cul5, Mrpl42, Ccng2, Rtl8b, Plekha1, Nfyb, Ercc5, Zfp277, Ubxn7, Qser1, Sgms1, Zzz3, Naa30, Hook3, Pank3, Dhx40, BC035947, Rcor3, Med13l, Polr2l,
Secisbp2l, Rsf1, Socs7, Ikzf5, Dennd1b, Pex1, Brd8, Ccng1, Zyg11b, Dyrk1b, Mre11a, Gatad2b

Transcription factor: Zbtb44 (zinc finger and BTB domain containing 44)
